Organism: Rattus norvegicus
Source: miEAA, GO Annotations indirect mature

microRNAs (1):
- rno-miR-17-5p

microRNA set: Golgi localization (GO:0051645)
